Gene set: B-cell chronic lymphocytic leukaemia-small lymphocytic lymphoma_Peripheral blood mononuclear cell_GSE8835
Species: Homo sapiens
Database: Harmonizome dataset GEO Signatures of Differentially Expressed Genes for Diseases
Study: GSE8835
Link: http://www.ncbi.nlm.nih.gov/geo/query/acc.cgi?acc=GSE8835
Set type: disease perturbation
Association: gene-disease associations by differential expression of gene following disease perturbation
Measurement: gene expression by microarray

Increased expression (300):
RPS15, RPL13A, RPL12, CTCF, PHB2, FBXW2, AUP1, MTDH, KRT10, RPSA, NDRG3, PPP2R1B, LYRM1, RETREG3, RPL32, HADHA, HNRNPR, TOR3A, RPS17, AHCY, ARPC1B, BCS1L, APOM, HMGN2, HNRNPC,
NDUFA10, SMAD2, TNPO3, FASTKD5, RPL3, SRSF9, JTB, RPL15, PDF, AKAP10, RPL6, CITED1, EDF1, ERP29, SPCS1, RNF114, RFXANK, SRP14, SPAG8, ARF5, PTEN, TCF20, MZT2A, RPL28, ARL6IP4,
PANX1, UBE2Z, PRPS2, TXNL4B, COX8A, SLC35C1, ARF6, GRPEL1, COPS6, NFU1, NIP7, GANAB, HNRNPA0, FABP6, PREB, IRAK4, PPP1CC, SLC25A38, GGA1, PSMC5, EIF3I, RPL36AL, CSH1, SNRPD1, FLAD1,
ATP5IF1, ZNF510, EIPR1, MZT2B, ZNF672, TGOLN2, PGAP3, UQCRH, PITPNM3, TMEM185B, MAP2K6, TOE1, ATP5PO, DDR1, NDUFA6, ITPA, ISG20, EDEM2, PFKP, CRKL, GMPPA, RIOX1, MEA1, DNAAF5, RPS9,
AFF2, MRPL40, NUDT3, SNHG3, SET, TMEM248, MRM3, LAGE3, RPL24, TRMT5, ERCC6, PSMB6, IL20RB, RPS4X, SPSB3, PFDN1, RPL22L1, FNBP1, SHOX2, ATG5, CDC42SE1, PPP2R5E, CCNB1IP1, ZNF430, ATP5MC2P1,
ABCC5, UBE2D2, SPG21, DDT, GCC1, MED1, TSPYL1, USP1, DLEU1, SPRING1, PDCD11, TCEA1, SMG9, RPL30, RPL13, PSMD4, NME1, RETREG2, SREK1IP1, ZKSCAN5, GATC, RAN, HIVEP2, PEBP1, ALPI,
SEC16A, ATF6B, RPS27L, ECHS1, INPPL1, PRIM1, RING1, YWHAB, SULT1A2, SON, NSUN3, ITPK1, HSD17B11, SOD1, SFTPC, PARP1, KLF9, BTF3, FAM53B, ATXN7L3B, FAAP24, RBM3, RPS7, P4HTM, DAG1,
THADA, FEM1B, GTF2A2, RPL26, UBE3C, RPL27A, RPS21, EBNA1BP2, SF3B5, MDH2, SUN2, NCK2, IFT20, PPP4R1, ANXA11, TERF2IP, NGLY1, CHST10, GGT1, PPAT, RPL9, SLC1A2, HEY1, STOML2, SIVA1,
ZNHIT3, PTRH2, TAF7, PLCL2, FBRS, ACAA1, HSD17B10, ISG20L2, MED22, IFT57, MCM2, PMPCA, RPL35, CHMP1B, SDF2, AP5M1, TRIM24, PSMD14, IDE, NAGPA, SHMT2, SNRPE, LY6G5C, UMPS, THAP12,
RBM7, YY1, DPM2, CLIC1, SNX15, NGRN, KIF3B, ORAI2, SNRPA, ARHGEF15, CYB561D2, MAPK6, P4HA1, NDUFS3, GLRX3, COX17, LPAR2, SNU13, SNRPF, POLR3C, NOL7, GTPBP6, EIF3C, RPL38, MUS81,
TRIOBP, PRR13, PRDX6, DYNLRB1, PLEKHF2, CRADD, RALGDS, NUP214, THNSL2, PRAMEF11, SLC11A1, CLEC2D, BCL2L13, CDCA4, ETHE1, RPL37A, GLO1, BUD23, NSMCE4A, LAS1L, MPC1, CALM1, PA2G4, FLNC, PLPP1,
EGLN1, NOP56, DCAF6, ZNF394, ECH1, ADAT1, TRMT61A, RSL1D1, ISCU, PMVK, ABI2, GDF11, DDX56, FUS, MOBP, GRAMD1B, MYDGF, SLC8A2, NCAPD2, COQ10B, PSMD13, SLC25A6, MBTPS1, SSRP1, NOLC1

Decreased expression (300):
RPL23A, RPLP1, RPL39, TPT1, FOXJ2, RPL41, MKRN1, RPL34, TJAP1, RPS29, POM121, RPLP0, HLA-A, RTN4, SLC25A3, RPL19, B2M, PTPRC, TARDBP, PRPF40A, GAK, CDC42EP4, TPP2, PRMT2IP, RPS20,
RAB14, CALR, PPP6C, ANAPC2, OTUD4, RPS3, PTMA, SEC63, ADNP, GAPVD1, EP300, PSMB1, SENP5, ALG9, NOP53, UBE2B, OSBPL2, ADSS2, IQSEC1, IKBKG, DNPEP, PROSER1, NCOR1, TRIM38, C11orf58,
HNRNPA1, GPR137, MID1IP1, SUPT6H, UBAP2L, MIOS, SHOC2, AMPD2, CTSO, UBA52, NCBP3, CNOT7, MECP2, SMARCA2, PSME4, MADD, JAK1, U2AF2, KHNYN, ARHGEF7, USP4, DDX39B, PRPF4, STAG2, PLA2G6,
MTA1, HNRNPH3, PDE6G, TMSB10, ARHGDIB, TCP1, TMEM214, MTRR, USP47, HSP90AA1, SSR4, SLC25A16, PMS2P3, RPL29, HMGB1, NUP98, RUNX1-IT1, STX12, XPO7, OXSR1, CHST3, HLA-F, DKC1, MAP2K4, AGK,
SLC11A2, MAGED2, CAST, ABL1, TAF6, THOC2, MCAM, POLR2B, PRRC2B, IFI44, MR1, RPS28, SETD5, DPY19L1, MINK1, CLINT1, VAMP2, PHIP, MDC1, PRDM10, FTSJ1, RBM25, RHOG, PHF20, IVNS1ABP,
UBE2E1, SGSM2, TRIM26, TMEM60, CIDEB, RAB22A, PPFIA1, HSPA8, CNOT4, EIF2B2, BSDC1, TRIP12, ARF4, USP21, RRBP1, CRYBG1, KAT6A, FHIP2B, FBP1, TRIM62, KPNA6, HYOU1, QRICH1, TMEM41B, MRPS2,
PDCD4, DCAF8, WAS, BID, DND1, FIS1, XBP1, ABCA2, CCR9, PJA1, KLHDC3, TNIK, SLC5A3, GOSR1, ACTG1, PABPC1, DCAF15, MICA, BCORL1, NLRP1, OVGP1, MAP7D1, SRP54, MIA3, WWP2,
HLA-E, ELMO2, FMNL1, RBBP7, FURIN, DYNLT3, ADIPOR1, TAX1BP1, PRP4K, PPM1G, N4BP1, TARS2, PTPRF, USP24, CMTM6, HSPD1, UBR2, ODR4, VIM, NSMAF, GSTM1, FRAT2, SART3, RBM23, ARID1A,
EPOR, CEP57, EIF4G1, CELA3A, BMAL1, SPTAN1, SCAPER, CHCHD7, EML3, SMC3, ZNF419, PLPPR2, NBAS, SASH3, TSLIG3A, POLB, ROGDI, SUV39H1, SLC35B1, RPS24, AQP6, VAPA, APBB3, SEMA4G, GOLGA2,
KIAA0232, SEC24C, PJA2, NOD1, TNPO1, UXS1, NEDD4L, FAM50A, PTGER3, ARMCX6, ULK2, PDXDC1, TM9SF2, ITPRID2, PIAS3, NAPA, ACTR1A, DPP8, SUMO4, PUM1, NACA, YTHDC2, SEC14L1, NCOA2, RGS6,
BAZ1A, PAPOLG, HERC1, NXPE3, PIH1D1, CUX1, RASA2, CUL5, GRK2, EOLA2, ARAF, SNTA1, MED13L, DARS1, SRC, ZNF26, ZNF304, ZNF500, APOL3, CKAP5, ITGB3, GSTM2, NFRKB, TYMP, CIZ1,
KDM5B, TENT4A, RCAN1, TTC3, KPNB1, EEF1A1, COPB1, ACAD8, NIPBL, YIPF3, BRD1, TNFAIP2, CS, TREX2, NF1, TRIM3, SYNJ1, CAMK2G, AGGF1, SLCO3A1, JARID2, SARS1, WAC, MLX, FBXO42
